Relations of Homo sapiens BANF2 in MSigDB transcription factor motif sets, through Pathway Commons

BANF2 has its expression controlled by HSF1; TAL1; TCF3; TCF4.